Gene list: intracellular camp activated cation channel activity
Species: Homo sapiens
Database: Harmonizome dataset GO Molecular Function Annotations
Description: Catalysis of the transmembrane transfer of a cation by a channel that opens when intracellular cAMP has been bound by the channel complex or one of its constituent parts. (Gene Ontology, GO_0005222)
Link: http://amigo.geneontology.org/amigo/term/GO:0005222
Set type: molecular function
Association: gene-molecular function associations from curated gene annotations
Measurement: association by literature curation

Genes (8):
- CNGA1 (cyclic nucleotide gated channel subunit alpha 1)
- CNGA3 (cyclic nucleotide gated channel subunit alpha 3)
- CNGA4 (cyclic nucleotide gated channel subunit alpha 4)
- CNGB1 (cyclic nucleotide gated channel subunit beta 1)
- CNGB3 (cyclic nucleotide gated channel subunit beta 3)
- HCN1 (hyperpolarization activated cyclic nucleotide gated potassium channel 1)
- HCN2 (hyperpolarization activated cyclic nucleotide gated potassium and sodium channel 2)
- HCN4 (hyperpolarization activated cyclic nucleotide gated potassium channel 4)
